Organism: Pseudomonas aeruginosa PAO1
Source: Gene Ontology annotations
Aspect: molecular function
Evidence codes: IBA biological aspect of ancestor; IEA electronic annotation

Genes annotated directly (1):
- PA0387 (non-canonical purine NTP pyrophosphatase): enables, IEA; IBA

GO term: ITP diphosphatase activity
Catalysis of the reaction: ITP + H2O = IMP + H+ + diphosphate.
Identifier: GO:0036220
Synonyms: inosine-5'-triphosphate pyrophosphohydrolase activity; ITP pyrophosphatase activity
Parent terms: is a nucleoside triphosphate diphosphatase activity
